Compound: SB-711880
Species: Homo sapiens
Database: Probes & Drugs

Targets (33):
- AAK1 (AP2 associated kinase 1): inhibitor; biochemical pActivity 6.15
- AURKA (aurora kinase A): inhibitor; biochemical pActivity 6.54
- CDKL5 (cyclin dependent kinase like 5): inhibitor; biochemical pActivity 5.84
- CHEK1 (checkpoint kinase 1): inhibitor; biochemical pActivity 6.01
- CLK4 (CDC like kinase 4): inhibitor; biochemical pActivity 5.91
- ERN1 (endoplasmic reticulum to nucleus signaling 1): inhibitor; biochemical pActivity 5.77
- FLT4 (fms related receptor tyrosine kinase 4): inhibitor; biochemical pActivity 5.75
- GSK3A (glycogen synthase kinase 3 alpha): biochemical pActivity 7.44
- GSK3B (glycogen synthase kinase 3 beta): biochemical pActivity 7.44
- IRAK4 (interleukin 1 receptor associated kinase 4): inhibitor; biochemical pActivity 6.02
- LATS1 (large tumor suppressor kinase 1): inhibitor; biochemical pActivity 5.99
- MAP2K6 (mitogen-activated protein kinase kinase 6): inhibitor; biochemical pActivity 5.74
- MAP3K11 (mitogen-activated protein kinase kinase kinase 11): inhibitor; biochemical pActivity 5.82
- MAP4K2 (mitogen-activated protein kinase kinase kinase kinase 2): inhibitor; biochemical pActivity 5.84
- MAP4K5 (mitogen-activated protein kinase kinase kinase kinase 5): inhibitor; biochemical pActivity 5.75
- MARK2 (microtubule affinity regulating kinase 2): inhibitor; biochemical pActivity 5.62
- MARK3 (microtubule affinity regulating kinase 3): inhibitor; biochemical pActivity 5.79
- MARK4 (microtubule affinity regulating kinase 4): inhibitor; biochemical pActivity 5.78
- MELK (maternal embryonic leucine zipper kinase): inhibitor; biochemical pActivity 5.62
- MYLK3 (myosin light chain kinase 3): inhibitor; biochemical pActivity 6.66
- NUAK1 (NUAK family kinase 1): inhibitor; biochemical pActivity 5.73
- PAK4 (p21 (RAC1) activated kinase 4): inhibitor; biochemical pActivity 6.45
- PHKG2 (phosphorylase kinase catalytic subunit gamma 2): inhibitor; biochemical pActivity 5.81
- PLK4 (polo like kinase 4): inhibitor; biochemical pActivity 6.06
- PRKD2 (protein kinase D2): inhibitor; biochemical pActivity 6.15
- PRKD3 (protein kinase D3): inhibitor; biochemical pActivity 6.24
- SIK2 (salt inducible kinase 2): inhibitor; biochemical pActivity 6.26
- STK10 (serine/threonine kinase 10): inhibitor; biochemical pActivity 5.92
- STK3 (serine/threonine kinase 3): inhibitor; biochemical pActivity 6.32
- STK4 (serine/threonine kinase 4): inhibitor; biochemical pActivity 6.46
- SYK (spleen associated tyrosine kinase): inhibitor; biochemical pActivity 5.75
- TNIK (TRAF2 and NCK interacting kinase): inhibitor; biochemical pActivity 5.94
- TNK2 (tyrosine kinase non receptor 2): inhibitor; biochemical pActivity 6.29
